LCP1 (Homo sapiens): relations recorded in curated interaction databases

LCP1 interacts with ABI2 (DIP) [PMID 24357318]; ACTB (BioGRID) [PMID 34079125]; ACTC1 (BioGRID) [PMID 30890647]; AGPAT1 (BioGRID) [PMID 33961781]; AIF1 (HPRD) [PMID 14756805]; ATG16L1 (BioGRID) [PMID 30196744]; ATP2A2 (DIP) [PMID 24357318]; ATXN2 (IntAct/HPRD) [PMID 16115810]; BAP1 (BioGRID) [PMID 35446349]; BICD1 (BioGRID) [PMID 28718761]; BICD2 (BioGRID) [PMID 28718761]; BRK1 (DIP) [PMID 24357318]; C18orf21 (BioGRID) [PMID 33961781]; CCDC6 (BioGRID) [PMID 35384245]; CCR1 (BioGRID) [PMID 33961781]; CDIPT (DIP) [PMID 24357318]; CFTR (IntAct) [PMID 29924966]; CNDP2 (BioGRID) [PMID 26344197]; CNN3 (HPRD) [PMID 11591653]; CUL4A (BioGRID) [PMID 32235678]; CXCR2 (IntAct) [PMID 21876773]; CYFIP1 (DIP) [PMID 24357318]; CYP3A43 (BioGRID) [PMID 33961781]; DAG1 (IntAct) [PMID 30914516]; DCAF15 (BioGRID) [PMID 31452512].
LCP1 interacts with DDX19B (IntAct/BioGRID) [PMID 26186194, 28514442]; DDX39A (BioGRID) [PMID 32393512]; DKK2 (BioGRID) [PMID 33961781]; DPF2 (BioGRID) [PMID 28533407]; DPP9 (BioGRID) [PMID 35831314]; DST (DIP) [PMID 24357318]; DYNC1LI1 (BioGRID) [PMID 28718761]; EBF2 (BioGRID) [PMID 33961781]; EGFL8 (BioGRID) [PMID 33961781]; ELOA2 (BioGRID) [PMID 33961781]; EYA1 (BioGRID) [PMID 28675297]; EZR (BioGRID) [PMID 26344197]; FKBP14 (BioGRID) [PMID 26344197]; FN1 (IntAct/BioGRID) [PMID 19738201]; FRMD1 (BioGRID) [PMID 33961781]; FTH1 (BioGRID) [PMID 33961781]; GCA (BioGRID/HPRD) [PMID 11279160]; GLYR1 (BioGRID) [PMID 26186194, 33961781]; GNG8 (BioGRID) [PMID 33961781]; GOT1 (BioGRID) [PMID 33961781]; GUCY1A1 (BioGRID) [PMID 33961781]; HERC2 (BioGRID) [PMID 25476789]; HEXIM1 (BioGRID) [PMID 29845934]; HRAS (BioGRID) [PMID 30442766]; IKBKE (BioGRID) [PMID 33961781].
LCP1 interacts with ITGB2 (BioGRID) [PMID 30333137]; JUN (IntAct) [PMID 25609649]; KLK10 (BioGRID) [PMID 33961781]; KRAS (BioGRID) [PMID 30442766]; KRT18 (DIP) [PMID 24357318]; KRT19 (DIP) [PMID 24357318]; KRT8 (DIP) [PMID 24357318]; LHFPL4 (BioGRID) [PMID 33961781]; LIMA1 (DIP) [PMID 24357318]; LOXL2 (BioGRID) [PMID 31409639]; MBNL1 (BioGRID) [PMID 33961781]; MED23 (IntAct/BioGRID) [PMID 25281560]; METTL2B (BioGRID) [PMID 35831314]; MSN (BioGRID) [PMID 26344197]; MYO18A (DIP) [PMID 24357318]; NCKAP1 (DIP) [PMID 24357318]; NHSL1 (DIP) [PMID 24357318]; NR2C2 (BioGRID) [PMID 30463901]; NR2F2 (BioGRID) [PMID 35831314]; NRAS (BioGRID) [PMID 30442766]; NRSN1 (BioGRID) [PMID 33961781]; OR2A4 (BioGRID) [PMID 33961781]; PCM1 (BioGRID) [PMID 35384245]; PDE4B (BioGRID) [PMID 34039624]; PIK3C2A (DIP) [PMID 24357318].
LCP1 interacts with PLEKHA4 (BioGRID) [PMID 31091453]; PLS1 (IntAct/BioGRID) [PMID 28514442, 33961781]; PLS3 (IntAct/BioGRID/HPRD) [PMID 16115810, 28514442, 33961781]; PPARG (BioGRID) [PMID 30699358]; PPME1 (BioGRID) [PMID 26499835]; PPP2R2B (BioGRID) [PMID 33961781]; PRKACA (HPRD) [PMID 10446213]; PRKN (BioGRID) [PMID 35987950]; PRKX (BioGRID) [PMID 33961781]; PTDSS1 (BioGRID) [PMID 33961781]; RAD23B (BioGRID) [PMID 22939629]; RASAL2 (BioGRID) [PMID 35831314]; RDX (BioGRID) [PMID 26344197]; RET (IntAct/BioGRID) [PMID 35384245]; RHBDD1 (BioGRID) [PMID 33961781]; RNF41 (IntAct/BioGRID) [PMID 28514442, 33961781]; RUNX1 (BioGRID) [PMID 28533407]; SARAF (BioGRID) [PMID 33961781]; SGTB (BioGRID) [PMID 33961781]; SIRT7 (BioGRID) [PMID 22586326]; SMIM8 (BioGRID) [PMID 33961781]; SMURF1 (BioGRID) [PMID 34662580]; SOX2 (BioGRID) [PMID 34732716]; SSBP2 (BioGRID) [PMID 33961781]; SSUH2 (BioGRID) [PMID 33961781].
LCP1 interacts with STX17 (BioGRID) [PMID 33961781]; SUGT1 (BioGRID) [PMID 35831314]; TAGLN (IntAct) [PMID 32774160]; TIE1 (IntAct) [PMID 31585087]; TIFAB (IntAct) [PMID 32101751]; TIMM50 (DIP) [PMID 24357318]; TTL (IntAct/BioGRID) [PMID 28514442, 33961781]; U2AF2 (BioGRID) [PMID 26641092]; USP11 (BioGRID) [PMID 36490346]; WASF1 (DIP) [PMID 24357318]; WASF2 (DIP) [PMID 24357318]; WASF3 (DIP) [PMID 24357318].